SAOS2
Homo sapiens, Enrichr library NCI-60 Cancer Cell Lines

Set type: genes highly expressed in a cancer cell line relative to other lines
Resource: http://biogps.org/downloads/

Genes (228):
ABHD4, ABHD5, ACTA2, ADCY7, ADRA1D, AGL, AGTPBP1, AHCYL2, AJAP1, ALPL, ARL4A, ASAP3, ASH1L, ASPSCR1, ATG5, ATG9A, ATP8B2, ATXN1, BAZ1A, BCAR3, BCKDHB, BICD2, BMP4, BRWD1, CAND1,
CAND2, CASKIN2, CASP6, CCNE2, CD24, CDK16, CDKN2A, CDKN2C, CHD1L, CHM, CLSTN1, CNN1, CNN3, COL1A1, COL5A1, COL5A2, COL6A1, COL6A2, CREB3L1, DAPK1, DCTN2, DDAH1, DIPK1A, DLX4, DNAJC3,
DR1, DUSP1, DYRK2, DYSF, EFR3A, ELF2, ELK1, ENSA, EPHA5, EPHB2, EPYC, EXOC7, FBXO42, FERMT2, FGF18, FGFR2, FLRT1, FNBP1L, FOSL2, FOXN3, FPGT, FXR1, FXYD6, FZR1, GADD45G,
GBP1, GBP2, GCNT1, GGA3, GLI2, GLMN, GLRB, GNB1, GNG5, GOLIM4, GPATCH2L, GPC1, GREM1, GTF2B, H2AC14, H2BC12, H2BC12L, H2BC4, H2BC9, H3-4, HAPLN1, HELZ, HNRNPUL1, HOXA7, HS2ST1,
HSF2, IFT25, IL11, IRS1, ITGB5, JAG2, JARID2, JMJD6, KDM6A, KIT, LMCD1, LMO4, LOC100130955, LRRC15, LRRC17, LSS, LUM, LZTS1, MAB21L2, MAFB, MAP3K4, MAP4, MAPK11, MAPK1IP1L, MAPK9,
MARCKS, MATN2, MDFI, MED13, MEF2C, MMP14, MRAS, MRC2, MRPL33, MTF2, MTNAP1, MYH3, MYL1, MYL10, NDST1, NECTIN1, NTM, NUDT11, NUP62, ODZ3, OGFOD3, OGG1, OXR1, PDLIM7, PER3,
PICALM, PIGK, PIP5K1A, PKN2, PLAUR, PLEKHM1, POLG, PPM1E, PPP1R12A, PPP2R3C, PPP2R5C, PRIM2, PRKAB2, PRKAR2A, PSME4, PTK7, PTOV1, PTPRU, QKI, RAP2A, RBFOX2, RC3H2, REEP1, RFX2, RGCC,
RNF115, ROS1, RPAP2, RPL5, RPRM, RUNX2, SEMA6C, SH2B2, SH3GLB1, SLC16A7, SLC66A1, SLC7A1, SLC8A1, SLITRK5, SLN, SMC5, SNX4, SNX7, SOS2, SPCS3, SPIN1, SPTB, SSBP3, SSTR3, STX12,
SUMO2, SUMO4, SUSD5, TANC2, TG, TGFB1, TMED5, TMEM59, TONSL, TRPS1, TSC22D2, TTC23, TTLL7, USP1, USP15, USP33, VAPB, VEZF1, VWA8, WBP4, WDR4, WWP1, ZBED8, ZBTB7B, ZNF45,
ZSCAN2, ZXDB, ZZZ3
